developmental and epileptic encephalopathy 49
Drosophila melanogaster, Alliance of Genome Resources disease annotations

A developmental and epileptic encephalopathy characterized by neonatal onset of seizures, global developmental delay with intellectual disability and lack of speech, hypotonia, spasticity, and coarse facial features that has material basis in homozygous or compound heterozygous mutation in the DENND5A gene on chromosome 11p15.

Identifier: DOID:0080441
Synonyms: DEE49; DENND5A-RELATED CONDITION; early infantile epileptic encephalopathy 49; EIEE49
Parent terms: is a early infantile epileptic encephalopathy; is a autosomal recessive disease; is a developmental and epileptic encephalopathy
Evidence codes: IEA electronic annotation

Associated genes (1):
- pns (pinstripe): implicated via orthology, IEA based on DENND5A (Hsa)
